Organism: Homo sapiens
Source: Enrichr library Virus-Host PPI P-HIPSTer 2020
Set type: human proteins that interact, or are predicted to interact, with a virus or viral protein
Resource: http://phipster.org/

Genes (17):
- VHL (von Hippel-Lindau tumor suppressor)
- YWHAG (tyrosine 3-monooxygenase/tryptophan 5-monooxygenase activation protein gamma)
- CTNNB1 (catenin beta 1)
- YWHAQ (tyrosine 3-monooxygenase/tryptophan 5-monooxygenase activation protein theta)
- SFN (stratifin)
- PFAS (phosphoribosylformylglycinamidine synthase)
- BRCA1 (BRCA1 DNA repair associated)
- YWHAE (tyrosine 3-monooxygenase/tryptophan 5-monooxygenase activation protein epsilon)
- SIRT1 (sirtuin 1)
- BAG3 (BAG cochaperone 3)
- YWHAH (tyrosine 3-monooxygenase/tryptophan 5-monooxygenase activation protein eta)
- YWHAZ (tyrosine 3-monooxygenase/tryptophan 5-monooxygenase activation protein zeta)
- ITGA4 (integrin subunit alpha 4)
- YWHAB (tyrosine 3-monooxygenase/tryptophan 5-monooxygenase activation protein beta)
- SUMO2 (small ubiquitin like modifier 2)
- RB1 (RB transcriptional corepressor 1)
- ELAVL1 (ELAV like RNA binding protein 1)

Gene list: Sagiyama virus full_polyprotein 1..1849 (gene: nsP123)
